Organism: Homo sapiens
Source: Enrichr library ProteomicsDB 2020
Set type: proteins with high abundance in a cell line or tissue by mass spectrometry
Resource: https://www.proteomicsdb.org/

Genes (346):
DCTD, LZTFL1, PHF12, GPX2, SLC52A2, TNS4, PDXK, TMCO1, HSPA12A, EFHD2, COG3, NAXD, GAPDH, FCER1G, MDH2, LPCAT1, CASK, CD68, TMEM102, KLK6, ANKRD22, SCAMP2, MTG1, TTC21B, CLDN7,
CDC42, QPCT, PLXNA2, BCOR, FAAP100, LGALS3BP, MBNL2, GALNT3, ALDH2, LMTK2, MIPEP, PRDX2, ACOT11, APRT, AGMAT, ATIC, CCT6B, OVCA2, AKR1D1, ECM1, RAB6A, ACADVL, HSD17B2, SDCBP2, ALG5,
CKMT1B, WDR1, RGL2, TALDO1, SREBF2, PPA1, COPE, EPHB2, CAPZA2, RAB20, PXMP4, BKGD, ARSL, ARL4C, TXN, TNRC18, NANP, DDAH1, MTIF3, EXOC6, RAB22A, BCL2L15, HTATIP2, GALNT5, EPB41L1,
TSN, RNF121, TBX3, AIFM2, SLC41A3, EIF2S3, RFK, IDH2, CBFA2T2, ABCC3, RCCD1, LAD1, DSTN, GSTP1, ARFRP1, ITGB4, SENP6, SRXN1, ANXA4, PDIA4, PARP16, GSTT1, DNAJC3, ALG13, TTC39B,
FERMT1, PEBP1, LIN7C, PLS1, LRRC20, RABAC1, GOT2, VIL1, TPCN1, GPA33, IBA57, PDYN, ECH1, AGR2, NT5C2, THEM4, SYNGR2, CLDN3, SARS2, SIGIRR, ITPA, MAPRE1, AKR1C3, ENTPD5, AK1,
ACSF3, DNAJC15, CANX, FLAD1, NDRG2, KIAA2013, STARD13, NT5DC3, KRT18, TAGLN2, RDH10, LGALS4, ATP1B1, CASZ1, PKM, BSPRY, FBXO11, KDM6A, RAB39A, CST3, RAB14, ANXA3, GALM, MTCH2, ARHGEF10L,
PPIB, GALK2, PMVK, UBL3, PPP1CB, CLN5, PDIA3, HACL2, ACY3, CSPP1, SIK2, GSTK1, UBE2L3, TSPAN8, PHF21A, ESD, USH1C, MTRF1, CCDC71L, HSD17B12, ITGA6, MLX, HMGCS2, AHDC1, TMCO4,
ETFA, TFRC, ARHGAP26, LCN2, PCK1, EVI5, LETMD1, SCYL3, HDHD3, PPP1R1B, SORBS1, XPNPEP3, UTS2, GTF2IRD1, UGT8, MED18, TSPAN3, RAP2A, NTPCR, CLYBL, ANP32A, SLC67A1, MGST1, STS, KRT8,
ALDH4A1, IDH1, GLCE, ZBTB2, PSENEN, FOXP4, RPP25, GNPDA1, HSD17B4, KDELR3, SEPTIN8, ARHGAP39, SNX14, TBPL1, CA8, TST, CRYL1, LONP2, PPCDC, ALDH3A1, THEM6, EPS8L3, TBCC, NUCB2, ACSL5,
H6PD, CASP8, BRWD1, HSP90B1, ETFB, POLI, SAR1B, LYST, JMJD7, SULT1A3, DHFR, PARK7, DHRS3, AGAP1, ACOX1, ITPKA, LARP6, HADH, SORD, TTLL12, KDELR1, SCP2, GLO1, SULT2B1, HSDL2,
CHMP4B, DHRS11, GDPD1, PDZD11, GLB1L2, NDUFAF6, ZBTB25, PCNA, ALDH1A1, TUBB4B, MANSC1, UBE2V1, REST, ARRDC1, PFKFB2, CMPK1, NDEL1, SLC1A5, REEP6, ARL15, CRADD, UGT1A6, GCLC, ERP44, PDIA6,
IMPA2, HSD17B11, VDAC1, COPZ1, TRERF1, YWHAZ, AP1M2, CLDN4, MYO1A, COG2, CYP27A1, PCBP1, HMGB1, FAAH, SERPINB1, BROX, KRT19, AKR1C2, NAPRT, TNRC6C, UFC1, NME2, ITGB8, SFT2D3, TPT1,
TMED3, FCGRT, AP5S1, ACP1, DEPDC7, TMED9, LATS1, HEXB, KBTBD4, CTSB, ANXA2, EPC1, GMDS, HGD, MDH1, CLEC11A, USP40, CCND3, PTGR1, AACS, LRRC57, COG1, ACO1, TM4SF1, EHHADH,
MPC1, ETFDH, PNP, ELP6, MUC13, ADAT1, BARD1, UCHL3, KRT6B, GDPGP1, TPPP3, RAB7A, PDGFRB, RAB10, AKR7A3, SLC27A2, AZGP1, S100A11, KPNA4, MACC1, MPST

Gene list: Colon Colo-205 BTO:0000179 P003811
